ClinVar 2025
Organism: Homo sapiens
Source: Enrichr
Each entry lists genes associated with a disease.

RB1, CDKN2A, LPAR6, PTCH1, MUTYH (RETINOBLASTOMA)
MECP2, CDKL5, GABBR2, DOK7, FOXG1, RHOBTB2 (RETT SYNDROME)
AHCY, OBSCN, PFKM, ACADVL, CPT2, CACNA1S, SCN4A (RHABDOMYOLYSIS)
HGSNAT, NAGLU, GNS, SLC26A11, CARD14, SGSH (SANFILIPPO SYNDROME)
RYR1, POC5, CHRNG, FLNA, PTPN11, TBX6, KIF7 (SCOLIOSIS)
NRROS, PRRT2, KCNJ10, KCNQ2, KCNQ3, SCN8A, SCN2A (SEIZURES)
IQCB1, NPHP1, IFT54, WDR19, NPHP4, CEP290, SDCCAG8 (SENIOR-LOKEN SYNDROME)
DCLRE1C, JAK3, ADA, PKIG, RAG1, RAG2 (SEVERE COMBINED IMMUNODEFICIENCY)
BBS1, CRB1, MFSD8, ABCA4, CAPN5, CNGB3, RHOD, BEST1 (SEVERE EARLY-CHILDHOOD-ONSET RETINAL DYSTROPHY)
KCNQ1, CACNA2D1, CACNA1C, SLC4A3, KCNJ2, TRPM4, KCNH2 (SHORT QT SYNDROME)
OCA2, KITLG, HERC2, SLC45A2, TYR (SKIN/HAIR/EYE PIGMENTATION)
SPAST, ERLIN2, PSEN1, SPG7, B4GALNT1, CERT1, SPG11, AAAS (SPASTIC PARAPARESIS)
CARD11, FASN, SBDS, ADA2, GATA2, JAK2 (SPLENOMEGALY)
RIPPLY2, HES7, LFNG, MESP2, PLEKHG2, TBX6, DLL3 (SPONDYLOCOSTAL DYSOSTOSIS)
ACAN, COL2A1, MBTPS1, GLB1, NMNAT1, CHST3 (SPONDYLOEPIPHYSEAL DYSPLASIA)
CRB2, WT1, NPHS1, NPHS2, COL4A4, AXDND1, PAX2 (STEROID-RESISTANT NEPHROTIC SYNDROME)
HSPG2, RUSC2, IL6ST, LIFR, CEP290, CIMIP2B (STUVE-WIEDEMANN SYNDROME)
RYR2, TTR, SCN5A, TNNI3, TMEM43 (SUDDEN CARDIAC ARREST)
SFTPB, SFTPC, BMP1, CSF2RA, CSF2RB (SURFACTANT METABOLISM DYSFUNCTION)
CCR2, IL4R, IL10, CXCR1, CD209, CX3CR1, CCR5, TLR3 (SUSCEPTIBILITY TO HIV INFECTION)
SERPINA1, CHRNA5, SERPINE1, TNF, F5, TNFRSF1A (SUSCEPTIBILITY TO SEVERE CORONAVIRUS DISEASE)
IFIH1, TBK1, STAT2, TICAM1, LYST, IFNAR2 (SUSCEPTIBILITY TO SEVERE COVID-)
PLEKHG2, GJA1, HOXD13, TULP1, LMBR1, DLL3 (SYNDACTYLY)
TBX1, JAG1, GATA6, CRELD1, GATA4, NKX2-5, ZFPM2, ROBO1 (TETRALOGY OF FALLOT)
SNRPN, HHAT, TAF1C, DNAAF1, CHD4, SNURF, BIRC2 (THALIDOMIDE RESPONSE)
SMAD3, ACTA2, GATA4, TGFBR1, TGFBR2 (THORACIC AORTIC ANEURYSM)
ACTA2, COL3A1, COL5A1, SLC2A10, LOC102724560, MYH11, FBN1, TGFBR2 (THORACIC AORTIC ANEURYSM OR DISSECTION)
MPIG6B, THPO, MPL, CALR, SH2B3, JAK2 (THROMBOCYTHEMIA)
F13A1, MTHFR, TTF2, F5, HABP2 (THROMBOPHILIA DUE TO THROMBIN DEFECT)
NRAS, FOXE1, RINT1, NKX2-1, HRAS, SRGAP1, HABP2 (THYROID CANCER)
MAP4K2, ZFP57, INS-IGF2, KCNJ11, TH, ABCC8, INS (TRANSIENT NEONATAL DIABETES)
ZFP57, KCNJ11, ABCC8, CEL, GLIS3 (TRANSITORY NEONATAL DIABETES MELLITUS)
STXBP1, FUS, UNC13A, TENM4, DRD3 (TREMOR)
COL6A1, COL12A1, COL6A3, COL6A2, FTCD (ULLRICH CONGENITAL MUSCULAR DYSTROPHY)
SPOUT1, SLC13A5, CACNA1A, SCN8A, SPTAN1 (UNDETERMINED EARLY-ONSET EPILEPTIC ENCEPHALOPATHY)
EIF2B5, EIF2B4, ANKLE2, EIF2B3, EIF2B2, EIF2B1, MLH3 (VANISHING WHITE MATTER DISEASE)
THBD, LHB, WNK1, CFHR5, SCN2B, CELSR3, LOXHD1 (VARIANT OF UNKNOWN SIGNIFICANCE)
NRAS, SYNGAP1, MAP2K1, TEK, HRAS, BRAF (VASCULAR MALFORMATION)
NOTCH3, LRRK2, PLXNA1, PLA2G6, TGM6 (VASCULAR PARKINSONISM)
MYCN, BMP2, CITED2, TEK, GATA4, NKX2-5 (VENTRICULAR SEPTAL DEFECT)
